microRNA set: oocyte development (GO:0048599)
Species: Mus musculus
Database: miEAA, GO Annotations indirect mature

microRNAs (60):
- mmu-miR-1187
- mmu-miR-1251-5p
- mmu-miR-135a-5p
- mmu-miR-135b-5p
- mmu-miR-15a-5p
- mmu-miR-16-5p
- mmu-miR-181a-5p
- mmu-miR-185-5p
- mmu-miR-1904
- mmu-miR-195a-5p
- mmu-miR-19b-3p
- mmu-miR-200a-3p
- mmu-miR-203-5p
- mmu-miR-204-5p
- mmu-miR-210-3p
- mmu-miR-297a-5p
- mmu-miR-297b-3p
- mmu-miR-301b-3p
- mmu-miR-3074-1-3p
- mmu-miR-3098-3p
- mmu-miR-3100-3p
- mmu-miR-3105-3p
- mmu-miR-324-3p
- mmu-miR-335-3p
- mmu-miR-340-5p
- mmu-miR-342-3p
- mmu-miR-34a-5p
- mmu-miR-377-3p
- mmu-miR-429-3p
- mmu-miR-434-3p
- mmu-miR-449a-5p
- mmu-miR-466a-3p
- mmu-miR-466a-5p
- mmu-miR-466d-3p
- mmu-miR-466d-5p
- mmu-miR-466e-3p
- mmu-miR-466e-5p
- mmu-miR-466f-3p
- mmu-miR-466f-5p
- mmu-miR-466i-5p
- mmu-miR-466k
- mmu-miR-466l-5p
- mmu-miR-466n-3p
- mmu-miR-466p-5p
- mmu-miR-466q
- mmu-miR-467f
- mmu-miR-467g
- mmu-miR-497a-5p
- mmu-miR-503-5p
- mmu-miR-542-3p
- mmu-miR-543-3p
- mmu-miR-669c-3p
- mmu-miR-669f-3p
- mmu-miR-669m-3p
- mmu-miR-672-3p
- mmu-miR-680
- mmu-miR-690
- mmu-miR-704
- mmu-miR-760-5p
- mmu-miR-9-5p
